# MP:0001672 abnormal embryo development

Organism: Mus musculus
Source: Enrichr library MGI Mammalian Phenotype 2017
Set type: genes associated with a phenotype

Genes (134):
Acvr1, Apc, Apex1, Apob, Por, Arhgap35, Atad3a, Atp6ap1, Axin1, Bmper, Brca2, Bub1b, Ccna2, Cdh1, Chd1, Chmp5, Cpap, Cyp26b1, Dapk3, Ddx11, Dhx9, Dicer1, Eng, F3, Fbxl5,
Fbxo5, Fen1, Fgf10, Fgf3, Fgf4, Fgfr1, Fgfr2, Flrt3, Foxo1, Frem2, Gclc, Gtf2i, Hand1, Hemk2, Hhex, Hif1a, Hinfp, Hira, Hnf4a, Hsd17b12, Ift172, Itgb1, Kat2a, Kat8, Kdm6a,
Kdr, Kif22, Kmt2b, L3mbtl2, Lefty2, Letm1, Lfng, Lin9, Lpar4, Mdm4, Med24, Mixl1, Mtch2, Mycn, Ncdn, Nle1, Arc, Nr5a2, Nr6a1, Nup133, Nup98, Ooep, Opa1, Otx2, Padi6,
Palb2, Pdpk1, Phactr4, Pitx2, Pnpla6, Pofut2, Pou2f1, Ppp2ca, Ppp6c, Prdm1, Prune1, Psmg1, Pten, Ptk7, Ptpn12, Qki, Rack1, Rad9b, Rangap1, Rasa3, Rb1, Rdh10, Rgma, Rint1, Rlim,
Rttn, Sestd1, Shb, Shh, Shroom3, Slc34a2, Slc39a1, Slc39a4, Slk, Smad1, Smad5, Smarca5, Smo, Ssbp3, Supv3l1, T, Taf7, Tln1, Tmed2, TP63, Trp73, Tsix, Upf1, Usp7, Usp8,
Vangl2, Washc1, Wdr35, Wtap, Xist, Yap1, Zeb2, Zfp568, Zic3
